ROCK1 (Homo sapiens): relations recorded in curated interaction databases

ROCK1 interacts with ADD1 (BioGRID/HPRD) [PMID 10209029, 35831314]; ADD2 (IntAct/BioGRID) [PMID 28514442, 33961781]; AFDN (BioGRID) [PMID 34079125]; AHR (BioGRID) [PMID 33961781]; ANAPC16 (BioGRID) [PMID 33961781]; ANKFY1 (BioGRID) [PMID 22863883]; ANKRD49 (BioGRID) [PMID 33961781]; ANLN (BioGRID) [PMID 31586073]; ANPEP (BioGRID) [PMID 34709727]; ARF6 (BioGRID) [PMID 34079125]; ARHGAP24 (HPRD) [PMID 16862148]; ARRB1 (IntAct/BioGRID) [PMID 17620599]; ASMTL (BioGRID) [PMID 35831314]; ATP6V0A1 (BioGRID) [PMID 33961781]; BBS1 (BioGRID) [PMID 33961781]; BRD4 (BioGRID) [PMID 31239290]; CASP3 (BioGRID/HPRD) [PMID 11283607, 18723680]; CASP7 (BioGRID) [PMID 18723680]; CCNF (BioGRID) [PMID 36114006]; CDC25A (BioGRID/HPRD) [PMID 14657354]; CDC34 (HPRD) [PMID 16123592]; CDC42 (BioGRID) [PMID 31871319]; CDH1 (BioGRID) [PMID 35831314]; CDK15 (BioGRID) [PMID 23602568]; CDKN3 (BioGRID) [PMID 24704824].
ROCK1 interacts with CERS2 (BioGRID) [PMID 33961781]; CFAP206 (IntAct/BioGRID) [PMID 25416956]; CFL1 (BioGRID) [PMID 10436159]; CFTR (IntAct) [PMID 36012204]; CHERP (BioGRID) [PMID 24981860]; CRMP1 (HPRD) [PMID 12482610]; CUL2 (BioGRID) [PMID 35831314]; CUL3 (BioGRID) [PMID 35563538]; CUL4A (BioGRID) [PMID 32235678]; CYLD (BioGRID) [PMID 27591049]; DCAF7 (IntAct) [PMID 35016035]; DES (HPRD) [PMID 10574968]; DFFA (BioGRID) [PMID 35831314]; DIAPH1 (BioGRID) [PMID 35831314]; DNAJC3 (BioGRID) [PMID 35831314]; DPP4 (BioGRID) [PMID 34709727]; DPYSL2 (HPRD) [PMID 12482610]; EDEM1 (BioGRID) [PMID 32423001]; EFL1 (BioGRID) [PMID 35831314]; ELK4 (IntAct/BioGRID) [PMID 31980649]; EP300 (BioGRID) [PMID 33742100]; EPHB2 (IntAct/BioGRID) [PMID 35384245]; EZR (HPRD) [PMID 11387207]; FAM124A (IntAct/BioGRID) [PMID 25416956]; FECH (BioGRID) [PMID 33961781].
ROCK1 interacts with FGFR1 (IntAct/BioGRID) [PMID 35384245]; FLOT1 (BioGRID) [PMID 34079125]; FRMD5 (IntAct) [PMID 25448675]; GAB1 (BioGRID) [PMID 12748184]; GFAP (HPRD) [PMID 9099667]; HAPSTR1 (BioGRID) [PMID 35776542]; HDAC2 (BioGRID) [PMID 35271311]; HEXA (BioGRID) [PMID 35831314]; HGS (BioGRID) [PMID 26819309]; HMGB2 (IntAct/BioGRID) [PMID 32867128]; HNF4A (BIND) [PMID 14988562]; HNRNPA1 (BioGRID) [PMID 17643375]; HNRNPK (BioGRID) [PMID 35831314]; HRAS (BioGRID) [PMID 30442766, 30639242]; HSP90AB1 (IntAct) [PMID 21281639]; HSPA1A (IntAct/BioGRID) [PMID 21281639, 32687490]; HSPA1B (IntAct/BioGRID) [PMID 21281639, 32687490]; HSPA7 (BioGRID) [PMID 32687490]; HSPA8 (BioGRID) [PMID 32687490]; HTRA3 (BioGRID) [PMID 33961781]; IFITM3 (BioGRID) [PMID 34709727]; IKBKB (BioGRID) [PMID 24240172]; IL18 (BioGRID) [PMID 35831314]; IL20RA (IntAct/BioGRID) [PMID 28514442]; IMPDH2 (BioGRID) [PMID 34079125].
ROCK1 interacts with ITSN2 (BioGRID) [PMID 22558309]; KCNK3 (IntAct) [PMID 36012204]; KDM4D (IntAct/BioGRID) [PMID 24981860]; KRAS (BioGRID) [PMID 30442766, 34079125]; LAMP1 (IntAct/BioGRID) [PMID 29568061, 34079125]; LAMP2 (BioGRID) [PMID 34079125]; LAMP3 (BioGRID) [PMID 34079125]; LAMTOR1 (BioGRID) [PMID 34079125]; LIMK1 (HPRD) [PMID 10436159]; LIMK2 (BioGRID/HPRD) [PMID 10436159, 11018042, 23082153]; LINC00452 (BioGRID) [PMID 33168781]; LMNA (BioGRID) [PMID 35831314]; LMO2 (IntAct/BioGRID) [PMID 25416956]; LONP1 (BioGRID) [PMID 35831314]; LYN (BioGRID) [PMID 34079125]; MAGEB4 (IntAct/BioGRID) [PMID 25416956, 26186194, 28514442, 33961781]; MBP (BIND) [PMID 15797222]; MED17 (BioGRID) [PMID 33961781]; MED23 (IntAct/BioGRID) [PMID 25281560]; MLC1 (BioGRID) [PMID 23082153]; MON2 (BioGRID) [PMID 22863883]; MORF4L1 (BioGRID) [PMID 35831314]; MSN (HPRD) [PMID 9516463]; MYBPH (IntAct) [PMID 22085929]; MYH9 (IntAct/DIP) [PMID 26368311].
ROCK1 interacts with NAA15 (BioGRID) [PMID 35831314]; NCL (IntAct) [PMID 21281639]; NDC80 (BioGRID) [PMID 35831314]; NEB (IntAct) [PMID 21281639]; NEIL3 (IntAct/BioGRID) [PMID 26496610]; NFIC (BioGRID) [PMID 35831314]; NOTCH1 (IntAct/BioGRID) [PMID 23022380]; NRAS (BioGRID) [PMID 30442766, 30639242]; NSUN2 (BioGRID) [PMID 35831314]; NTRK1 (BioGRID) [PMID 25921289]; NUDT5 (BioGRID) [PMID 35831314]; NUF2 (BioGRID) [PMID 35831314]; NXF1 (BioGRID) [PMID 22658674]; PARP1 (BioGRID) [PMID 35013556]; PFN2 (BioGRID/HPRD) [PMID 14517206]; PHKA2 (BioGRID) [PMID 33961781]; PLCB3 (BioGRID) [PMID 35831314]; PLEKHA4 (BioGRID) [PMID 31091453]; POLR3C (IntAct/BioGRID) [PMID 25416956]; PPP1R12A (HPRD) [PMID 9354661]; PRKAR1A (IntAct/BioGRID) [PMID 31980649]; PRKDC (BioGRID) [PMID 35831314]; PRMT1 (BioGRID) [PMID 34728620]; PRNP (BioGRID) [PMID 36543142]; PTEN (BIND) [PMID 15793569].
ROCK1 interacts with PTK2 (HPRD) [PMID 15247219]; PXN (IntAct/BioGRID) [PMID 31980649]; RAB2A (BioGRID) [PMID 34079125]; RAB35 (BioGRID) [PMID 34079125]; RAB4A (BioGRID) [PMID 34079125]; RAB5A (IntAct/BioGRID) [PMID 31980649]; RAC1 (BioGRID) [PMID 31871319]; RAC2 (BioGRID) [PMID 31871319]; RAC3 (BioGRID) [PMID 31871319]; RDX (HPRD) [PMID 9456324]; RHOA (BIND/IntAct/BioGRID/HPRD) [PMID 8798490, 8816443, 12773565, 14660612, 21281639, 31431478 and 1 more]; RHOB (BioGRID) [PMID 31871319, 34079125, 34187934]; RHOBTB1 (BioGRID) [PMID 31431478]; RHOC (BioGRID/HPRD) [PMID 8816443, 31871319, 34285210]; RHOD (BioGRID) [PMID 31871319]; RHOF (BioGRID) [PMID 31871319]; RHOG (IntAct/BioGRID) [PMID 31871319, 33513601]; RHOH (BioGRID) [PMID 31871319]; RHOJ (BioGRID) [PMID 31871319]; RHOQ (BioGRID) [PMID 31871319]; RND3 (BioGRID/HPRD) [PMID 12773565]; RNF40 (BioGRID) [PMID 35831314]; ROCK2 (IntAct/BioGRID) [PMID 28514442, 33961781, 35831314]; RUFY1 (BioGRID) [PMID 35831314]; SEC24A (BioGRID) [PMID 35831314].
ROCK1 interacts with SLC9A1 (BioGRID) [PMID 26819309]; SMAD2 (BIND/IntAct/BioGRID) [PMID 15231748]; SMAD3 (IntAct/BioGRID) [PMID 26496610]; SMAD4 (BioGRID) [PMID 33961781]; SMAD5 (BioGRID) [PMID 34285210]; SMURF1 (BioGRID) [PMID 23184937]; SNX27 (BioGRID) [PMID 34315543]; SPRTN (BioGRID) [PMID 33961781]; SYCE1 (BioGRID) [PMID 33961781]; TAF4 (BioGRID) [PMID 24981860]; TLN1 (BioGRID) [PMID 35831314]; TMPRSS11B (BioGRID) [PMID 34709727]; TNS2 (IntAct/BioGRID) [PMID 27880917]; TP53 (BioGRID) [PMID 32807901]; TPPP (BioGRID) [PMID 23093407]; TRIM15 (BioGRID) [PMID 25450970]; TRIM67 (BioGRID) [PMID 36215168]; TSG101 (IntAct/BioGRID/HPRD) [PMID 17853893]; UBE2M (BioGRID) [PMID 28581483]; UBE2T (BioGRID) [PMID 28162934]; UFL1 (BioGRID) [PMID 32807901]; UNC45A (BioGRID) [PMID 35831314]; UPF1 (BioGRID) [PMID 35831314]; VIM (HPRD) [PMID 9565595]; VIRMA (BioGRID) [PMID 29507755].
ROCK1 interacts with WASHC2A (BioGRID) [PMID 22863883]; WASHC4 (BioGRID) [PMID 22863883]; XRCC5 (IntAct/BioGRID) [PMID 26496610]; YWHAE (BioGRID) [PMID 23472066]; ZBTB2 (BioGRID) [PMID 33961781]; ZRANB1 (BioGRID) [PMID 35944360].
ROCK1 is in a complex with ISLR2 (CORUM) [PMID 29739947].